Organism: Homo sapiens
Source: DSigDB
Evidence: Therapeutic Target Database

Inhibitor (4):
- ADRB2 (adrenoceptor beta 2)
- ADRB1 (adrenoceptor beta 1)
- CYP2D6 (cytochrome P450 family 2 subfamily D member 6 (gene/pseudogene))
- ADRB3 (adrenoceptor beta 3)

Compound: Bucindolol
